Organism: Danio rerio
Source: Alliance of Genome Resources disease annotations
Evidence codes: IEA electronic annotation

Associated genes (3):
- cd28 (CD28 molecule): implicated via orthology, IEA based on CTLA4 (Hsa)
- fas (Fas cell surface death receptor): implicated via orthology, IEA based on FAS (Hsa), Fas (Mmu)
- faslg (Fas ligand (TNF superfamily, member 6)): implicated via orthology, IEA based on FASLG (Hsa), Fasl (Mmu)

Further genes annotated to more specific terms (5):
casp10 casp8 nras prkcda prkcdb

Disease: autoimmune lymphoproliferative syndrome
A hypersensitivity reaction type IV disease that is an inherited disorder in which the body cannot properly regulate the number of immune system cells (lymphocytes). It is characterized by the production of an abnormally large number of lymphocytes. Accumulation of excess lymphocytes results in enlargement of the lymph nodes, the liver, and the spleen.
Identifier: DOID:6688
Synonyms: ALPS; autoimmune lymphoproliferative syndromes; Canale-Smith syndrome
Parent terms: is a lymphoproliferative syndrome; is a hypersensitivity reaction type IV disease; is a autoimmune disease
Child terms with annotated genes: autoimmune lymphoproliferative syndrome type 2A (1); autoimmune lymphoproliferative syndrome type 2B (1); autoimmune lymphoproliferative syndrome type 4 (1); autoimmune lymphoproliferative syndrome type 3 (2)
